Set: regulation of gastrulation (GO:0010470)
Species: Drosophila melanogaster
Database: FlyEnrichr library GO Biological Process GeneRIF
Set type: genes linked to the term through PubMed papers that mention both

Genes (12):
- baz (bazooka)
- bcd (bicoid)
- Brd (Bearded)
- cno (canoe)
- dl (dorsal)
- neur (neuralized)
- Rap1 (Rap1 GTPase)
- shg (shotgun)
- sna (snail)
- sog (short gastrulation)
- Trl (Trithorax-like)
- zld (zelda)
